Disease: immunodeficiency 112
Species: Rattus norvegicus
Database: Alliance of Genome Resources disease annotations
Description: A T cell, B cell, and NK cell deficiency that is characterized by variable manifestations beginning in early childhood and that has material basis in homozygous mutation in the MAP3K14 gene on chromosome 17q21.
Identifier: DOID:0061079
Synonyms: IMD112
Parent terms: is a autosomal recessive disease; is a T cell, B cell, and NK cell deficiency
Evidence codes: IEA electronic annotation

Associated genes (1):
- Map3k14 (mitogen-activated protein kinase kinase kinase 14): implicated via orthology, IEA based on MAP3K14 (Hsa)
